# SB-390530

Organism: Homo sapiens
Source: Probes & Drugs

Targets (10):
- CSNK1D (casein kinase 1 delta): inhibitor; biochemical pActivity 6.79
- MAPK9 (mitogen-activated protein kinase 9): inhibitor; biochemical pActivity 5.68
- GSK3A (glycogen synthase kinase 3 alpha): biochemical pActivity 6.83
- NLK (nemo like kinase): inhibitor; biochemical pActivity 6.1
- GSK3B (glycogen synthase kinase 3 beta): biochemical pActivity 6.83
- MAPK11 (mitogen-activated protein kinase 11): inhibitor; biochemical pActivity 6.58
- MAPKAPK2 (MAPK activated protein kinase 2): inhibitor; biochemical pActivity 7.7
- MAPK14 (mitogen-activated protein kinase 14): inhibitor; biochemical pActivity 7.58
- CSNK1A1 (casein kinase 1 alpha 1): inhibitor; biochemical pActivity 6.27
- CSNK1E (casein kinase 1 epsilon): inhibitor; biochemical pActivity 6.52
